Organism: Homo sapiens
Source: UniBind robust binding sites (part 1 of 2)
Method: ChIP-seq peaks with a well-placed motif match, within 1000 bases of a transcription start site; from most of the collection's experiments

Genes with a site, most supported first (3274):
LINC01409, ENSG00000291215, ISG15, HES4, SDF4, B3GALT6, INTS11, CPTP, CCNL2, MRPL20-AS1, ATAD3B, ATAD3A, MORN1, RER1, TPRG1L, AL513320.1, WRAP73, KCNAB2, NPHP4, ZBTB48, CAMTA1, ENSG00000237436, PER3, ERRFI1, ENSG00000238290,
RERE, CTNNBIP1, LZIC, NMNAT1, AL357140.2, KIF1B, PGD, SRM, MTOR, AL031291.1, MIIP, PRDM2, KAZN-AS1, SPATA21, ALDH4A1, DDOST, HP1BP3, ECE1, HNRNPR, ZNF436, ZNF436-AS1, PNRC2, STPG1, NIPAL3, SRRM1,
AL445648.1, SYF2, AL031432.4, RHCE, MACO1, CEP85, UBXN11, HMGN2, NUDC, TENT5B, WDTC1, ENSG00000224311, GPR3, WASF2, RPA2, AL353622.2, SESN2, EPB41, LINC01756, LINC01778, SNRNP40, ZCCHC17, PEF1, ENSG00000235790, AC114488.3,
HDAC1, RBBP4, TSLIG1, AK2, AZIN2, PHC2, ZSCAN20, SFPQ, NCDN, KIAA0319L, CLSPN, MNMIP1, CDCA8, MTF1, RRAGC, RRAGC-DT, NFYC, ENSG00000272145, CITED4, CTPS1, ENSG00000204060, YBX1, ENSG00000285728, ZNF691, ZNF691-DT,
ENSG00000288955, CDC20, CDC20-DT, MED8, SZT2, KDM4A, ENSG00000284989, ST3GAL3, ENSG00000236200, ERI3, TMEM53, ARMH1, TESK2, ENSG00000288208, NASP, ENSG00000289407, PIK3R3, RAD54L, EFCAB14, STIL, ENSG00000235105, OSBPL9, NRDC, GLIS1, MRPL37,
CYB5R5, SSBP3, ENSG00000287582, PARS2, DHCR24, ENSG00000233203, AC096536.2, JUN, LOC101926907, ENSG00000290013, NFIA, USP1, UBE2U, DEPDC1, DEPDC1-AS1, LINC03102, CTH, SSX2IP, DNAI3, HS2ST1, SELENOF, KYAT3, RBMXL1, LRRC8D, ENSG00000272931,
BARHL2, DBT, ENSG00000230287, STXBP3, SORT1, PSMA5, RBM15, RBM15-AS1, LRIF1, AL360270.3, INKA2, INKA2-AS1, CTTNBP2NL, LRIG2, LRIG2-DT, LOC105378920, TTF2, CD101-AS1, TRIM45, WDR3, GDAP2, SRGAP2C, RUMY2, LIX1L-AS1, RBM8A,
ENSG00000280778, ENSG00000289565, LIX1L, TXNIP, LINC00624, H2AC20, H2BC21, BOLA1, H2AC21, ANP32E, RNU2-17P, TARS2, FALEC, ENSA, LOC112268239, GOLPH3L, PSMD4, ZNF687, ZNF687-AS1, RFX5, RFX5-AS1, POGZ, TDRKH, TDRKH-AS1, ILF2,
GATAD2B, LOC101928059, SLC39A1, CREB3L4, PBXIP1, SHC1, CKS1B, FLAD1, ZBTB7B, ENSG00000289103, GBA1, FDPS, MSTO1, AL353807.2, ENSG00000203761, KHDC4, SLC25A44, PMF1, PMF1-BGLAP, TSACC, CCT3, MEF2D, DUSP23, F11R, PPOX,
ENSG00000290115, TOMM40L, PBX1, AL356441.1, ENSG00000234142, CREG1, MPZL1, BLZF1, NME7, SLC19A2, Z99572.1, SCYL3, METTL13, SUCO, AL139142.1, SLC9C2, CEP350, AL353708.1, IER5, ENSG00000289589, GLUL, SMG7, SMG7-AS1, EDEM3, IVNS1ABP,
TPR, ASPM, NEK7, KIF14, TMEM9, LMOD1, TIMM17A, UBE2T, ACTG1P25, ENSG00000291234, TMEM183A, TMCC2, NUAK2, NUCKS1, SLC41A1, ENSG00000286619, PM20D1, RUMY1, SRGAP2, CR1L, CD46P1, ENSG00000203709, ENSG00000289071, SLC30A1, NEK2,
NEK2-DT, DTL, INTS7, PPP2R5A, LINC02608, FLVCR1, FLVCR1-DT, CENPF, DUSP10, MIA3, SEPTIN7P13, ENSG00000291068, LBR, SRP9, PYCR2, ENSG00000255835, COQ8A, ZNF678, TRIM11, AL139288.1, H2AC25, H2BC26, URB2, TAF5L, KCNK1,
ENSG00000289305, AL357972.1, ARID4B, GGPS1, TBCE, LYST, MTR, FH, ZBTB18, ENSG00000289055, ZNF695, ZNF670-ZNF695, ZNF670, ZNF669, ENSG00000286747, ENSG00000290683, ENSG00000229703, ZNF672, LARP4B, GTPBP4, AL359878.1, WDR37, IDI1, ADARB2-AS1, PITRM1,
KLF6, ENSG00000288755, AKR1E2, AKR1C2, U8, NET1, GDI2, AL596094.1, FBH1, ANKRD16, DHTKD1, MCM10, CDNF, HSPA14, MSANTD7, DCLRE1C, ACBD7, ST8SIA6, ARHGAP21, MPP7, ENSG00000282996, BAMBI, ENSG00000289412, EPC1, ENSG00000290535,
SEPTIN7P9, LOC441666, LINC00839, ZFAND4, ZWINT, LOC124902546, ANK3, AL592430.2, CDK1, DNAJC12, DDX50, KIFBP, TSPAN15, LRRC20, DDIT4, DDIT4-AS1, MCU, RPS24, LINC00856, AC012560.1, GHITM, WAPL, WAPL-DT, PANK1, KIF20B,
AL157400.3, TCTN3, CCNJ, ARHGAP19, ARHGAP19-SLIT1, ZDHHC16, EXOSC1, MORN4, PI4K2A, GOT1, GOT1-DT, SLC25A28, ENSG00000260475, ENTPD7, AL133353.1, CWF19L1, SCD, ENSG00000231188, OLMALINC, ENSG00000289301, SLF2, AL138762.1, SFXN3, PDZD7, POLL,
DPCD, LDB1, ELOVL3, GBF1, NFKB2, ACTR1A, SUFU, ENSG00000166272, CNNM2, LOC107984265, PDCD11, ATP5MK, CFAP43, PDCD4, ENSG00000203497, SHOC2, BBIP1, CCDC186, MIR2110, FAM204A, LINC00867, NANOS1, LINC03036, BUB3, AL731577.2,
ENSG00000289280, MKI67, C10orf143, LINC01164, PPP2R2D, LRRC27, SCART1, HRAS, RASSF7, LMNTD2, MIR210, MIR210HG, KCNQ1OT1, NAP1L4, ZNF195, TRIM68, TRIM5, FHIP1B, CNGA4, EIF3F, ZNF143, ZNF143-AS1, EIF4G2, LOC101928053, ZBED5,
ZBED5-AS1, GALNT18, BMAL1, ENSG00000290083, FAR1, ENSG00000254791, CYP2R1, NUCB2, TMEM86A, ZDHHC13, E2F8, FANCF, KIF18A, METTL15, ELP4, IMMP1L, PAX6, ENSG00000281880, EIF3M, ABTB2, CAT, HSD17B12, PRDM11, LOC100507384, CRY2,
PEX16, CKAP5, LRP4-AS1, ARFGAP2, FNBP4, ENSG00000254518, SEPTIN7P11, ZDHHC5, MED19, TMX2, TMX2-CTNND1, CTNND1, LPXN, ZFP91, ENSG00000255073, GLYATL1-AS1, FAM111A, FAM111A-DT, LOC100422399, LOC102723575, OSBP, ENSG00000255139, VPS37C, FADS1, MIR1908,
BEST1, INCENP, AP002793.1, TUT1, ENSG00000255508, MTA2, GANAB, SNORA57, CSKMT, ENSG00000255432, C11orf98, TTC9C, HNRNPUL2, HNRNPUL2-BSCL2, ZBTB3, TAF6L, AP001160.2, STX5, STX5-DT, WDR74, RNU2-2, COX8A, ENSG00000256100, STIP1, ENSG00000289486,
BAD, GPR137, PRDX5, TRMT112, NRXN2, SF1, ENSG00000269038, ATG2A, ARL2, ARL2-SNX15, TM7SF2, AP003068.1, SYVN1, TIGD3, ENSG00000289231, ENSG00000279243, AP000769.6, SNX32, CFL1, YIF1A, B4GAT1-DT, DPP3, ENSG00000255517, ZDHHC24, ACTN3,
RBM14, RBM14-RBM4, RBM4, PC, SYT12, POLD4, AP003419.2, RAD9A, AIP, CDK2AP2, ENSG00000289343, NDUFS8, GLTC1, CHKA, ENSG00000255236, PPP6R3, PPFIA1, ENSG00000289074, DHCR7, DHCR7-DT, RNF121, XNDC1N, XNDC1N-ZNF705EP-ALG1L9P, LAMTOR1, ANAPC15,
RAB6A, AP002770.1, PAAF1, COA4, UCP2, AP003717.4, SPCS2, XRRA1, UVRAG, ENSG00000255507, EMSY, EMSY-DT, RSF1, AAMDC, INTS4, PCF11, DLG2, TMEM126B, TMEM126A, MRE11, ANKRD49, CWC15, KDM4D, SESN3, ENSG00000245552,
FAM76B, CEP57, ENSG00000255376, AASDHPPT, KBTBD3, SLC35F2, RAB39A, ACAT1, AP002433.1, NPAT, ATM, DDX10, CEP164, AP000892.1, HYOU1, HMBS, H2AX, HINFP, RNF26, SC5D, HSPA8, AP000926.2, STT3A, ENSG00000149557, HYLS1,
FOXRED1, SRPRA, LOC101929473, ENSG00000287426, PRDM10, PRDM10-DT, APLP2, LOC105369576, IGSF9B, VPS26B, NCAPD3, CCDC77, ADIPOR2, TULP3, TIGAR, NCAPD2, MRPL51, COPS7A, AC125494.3, ENSG00000288814, CDCA3, USP5, C12orf57, RNU7-1, LPCAT3,
CLSTN3, AC018653.3, M6PR, APOLD1, RECQL, GOLT1B, MED21, PPFIBP1, ENSG00000269514, KANSL2, DDX23, RND1, LMBR1L, TUBA1C, ENSG00000258101, TROAP, PRPF40B, FMNL3, TMBIM6, SLC11A2, LETMD1, TFCP2, DAZAP2, SPRYD3, SP1,
TARBP2, AC023509.3, ATF7, ATF7-NPFF, HOXC13, HOXC9, HOXC-AS1, CBX5, HNRNPA1, ENSG00000289154, COPZ1, ENSG00000289854, NCKAP1L, PDE1B, ORMDL2, SARNP, CDK2, PMEL, AC025162.1, RAB5B, SUOX, ESYT1, AC034102.6, NABP2, CS,
ENSG00000257303, PAN2, STAT2, GLS2, ENSG00000285528, ATP5F1B, NEMP1, DDIT3, LOC128125814, ENSG00000287908, OS9, TSPAN31, LINC03235, LEMD3, LOC124902953, CAND1, SAXO6, FAABTP, KRR1, E2F7, AC126175.2, ENSG00000289605, BTG1, ENSG00000245904, EEA1,
VEZT, FGD6, SNRPF, SNRPF-DT, TMPO, TMPO-AS1, SLC25A3, SCYL2, DEPDC4, GAS2L3, AC084398.2, AC079907.1, NUP37, PARPBP, HSP90B1, TTC41P, MIR3652, NFYB, MTERF2, FICD, LINC01498, USP30, UNG, MVK, MMAB,
GLTP, AC007834.1, VPS29, RAD9B, ENSG00000278993, TRAFD1, DDX54, RITA1, DRC10, TPCN1, LINC01234, ENSG00000257476, AC079384.2, SPRING1, RNFT2, FBXW8, PEBP1, LINC00934, CIT, RPLP0, PXN-AS1, DYNLL1, NRAV, POP5, MLEC,
ANAPC5, RNF34, LINC01089, LINC02985, ENSG00000256044, MPHOSPH9, MTRFR, KMT5A, TCTN2, ATP6V0A2, ENSG00000280117, AC122688.5, ENSG00000256906, ENSG00000256151, LINC01257, ENSG00000256209, EP400P1, ENSG00000256943, AC131212.1, CHFR, ENSG00000236617, LOC107984132, TUBA3C, TUBA3C-DT, MPHOSPH8,
ZMYM5, AL355001.2, ZMYM2, RNF6, AL138966.2, WASF3, LNX2, ENSG00000186184, PDX1, SLC46A3, HMGB1, AL353648.1, HSPH1, FOXO1, AKAP11, ENSG00000226519, SMIM2-AS1, CAB39L, SETDB2, ATP7B, ALG11, CKAP2, CKAP2-DT, DIAPH3, TDRD3,
BORA, MZT1, KLF5, GPR180, DNAJC3, DNAJC3-DT, MBNL2, ENSG00000280734, TMTC4, ENSG00000289594, TPP2, BIVM, POGLUT2, BIVM-ERCC5, EFNB2, IRS2, AL162497.1, ING1, CCNB1IP1, OSGEP, APEX1, PIP4P1, PNP, METTL17, HNRNPC,
CHD8, TOX4, RAB2B, RBM23, ENSG00000237054, ENSG00000280129, SLC7A8, HOMEZ, NGDN, NRL, DCAF11, EMC9, RNF31, PSME2, ENSG00000259529, TINF2, ENSG00000289979, NFATC4, BRMS1L, AL162311.3, MBIP, AL132857.1, PAX9, PNN, PNN-AS1,
FKBP3, FANCM, RPL36AL, MGAT2, RTRAF, TXNDC16, GPR137C, CDKN3, DLGAP5, PSMA3, ARID4A, PSMA3-AS1, HIF1A, ENSG00000258777, PPP2R5E, ENSG00000261242, WDR89, LOC105370532, ESR2, AL161756.1, MTHFD1, ENSG00000234911, FUT8, ENSG00000276116, RDH11,
ZFYVE26, RAD51B, ACTN1, ACTN1-DT, MAP3K9, MAP3K9-DT, DPF3, ENSG00000133961, COQ6, FAM161B, ALDH6A1, LIN52, NPC2, ISCA2, EIF2B2, ACYP1, AF111167.1, ENSG00000289340, TTLL5, ERG28, SPTLC2, STON2, SEL1L, ENSG00000283627, EFCAB11,
ENSG00000259053, ENSG00000275198, LINC00642, LINC02317, LINC02321, RPS6KA5, DDX24, IFI27L1, DICER1, DICER1-AS1, GLRX5, SNHG10, AL137786.2, VRK1, CCNK, SETD3, CCDC85C, AL160313.1, YY1, ENSG00000258982, WARS1, WDR25, PPP2R5C, ENSG00000259088, AL118558.3,
ENSG00000289482, RCOR1, EIF5, ENSG00000291313, MARK3, ZFYVE21, XRCC3, TEDC1, ENSG00000291258, ENSG00000103832, KLF13, FMN1, LOC105370759, AC114546.2, BAHD1, CCDC32, CHAC1, EXD1, CHP1, OIP5, NUSAP1, EHD4, PLA2G4E-AS1, SNAP23, TTBK2,
SERF2, FRMD5, B2M, PATL2, TRIM69, TERB2, SLC28A2-AS1, AC051619.11, AFG2B, ATOSA, PIGB, MNS1, LINC03065, CCNB2, AC087612.1, RAB8B, PPIB, PCLAF, ENSG00000259316, PIF1, AC013553.3, DENND4A, MAP2K1, ANP32A, KIF23,
KIF23-AS1, RPLP1, ENSG00000245750, TLE3, UACA, PKM, REC114, AC090826.2, ARID3B, ENSG00000275527, SCAMP2, PRMT2IP, SIN3A, IMP3, AC105020.6, ETFA, ISL2, RCN2, TSPAN3, HYKK, ZFAND6, MIR549A, MIR4514, WHAMM, AC103876.1,
ZSCAN2, AKAP13, MIR7706, KLHL25, AEN, POLG, POLG-DT, TICRR, ZNF774, BLM, CRTC3-AS1, RCCD1, ENSG00000258384, PRC1, ENSG00000272888, ENSG00000288872, CHD2, MIR3175, ENSG00000251209, AC024651.2, ARRDC4, LINS1, ASB7, POLR3K, SNRNP25,
RAB40C, JMJD8, RPUSD1, CHTF18, UBE2I, AC120498.9, BAIAP3, UNKL-AS1, CRAMP1, IFT140, JPT2, NUBP2, SPSB3, HAGH, FAHD1, RPS2, ENSG00000255198, ENSG00000255513, SNORA78, TRAF7, SNORD60, SNHG19, ENSG00000281010, PGP, CCNF,
FLYWCH2, ENSG00000289222, ENSG00000289281, ZNF213, ZNF213-AS1, LINC00921, ENSG00000290183, ZNF263, ZNF174, ZSCAN32, NAA60, ZNF597, CORO7-PAM16, CORO7, NUDT16L1, DNAAF8, ANKS3, ZNF500, ROGDI, UBN1, GLYR1, ENSG00000261811, ABAT, HAPSTR1, ATF7IP2,
DEXI, RMI2, LOC105371083, ZC3H7A, AC010654.1, MIR193BHG, RRN3, ENSG00000260735, NDE1, CEP20, ENSG00000279415, ENSG00000280283, ARL6IP1, ENSG00000260342, SMG1, ENSG00000260352, GDE1, METTL9, OTOA, CDR2, CDR2-DT, LOC112268176, UBFD1, EARS2, PLK1,
ENSG00000262587, LCMT1P1, LCMT1, LCMT1-AS1, NSMCE1, NSMCE1-DT, IL21R, KATNIP, GTF3C1, ATXN2L, AC145285.6, ATP2A1, ATP2A1-AS1, NFATC2IP, KIF22, SEZ6L2, ASPHD1, TBC1D10B, ZNF771, DCTPP1, SEPHS2, ZNF688, AC002310.2, ZNF785, AC093249.2,
ZNF689, ENSG00000289491, ENSG00000288983, PRR14, FBRS, PHKG2, RNF40, CFAP119, CTF1, VKORC1, ENSG00000255439, KAT8, AC135050.5, TGFB1I1, ENSG00000280132, AC074050.2, CLUHP3, KRABD5, ZNF267, SHCBP1, VPS35, ORC6, ENSG00000262950, AC007861.2, AC007603.1,
CNEP1R1, CYLD, CYLD-AS1, MIR3181, LINC02128, CHD9, LINC02169, ENSG00000245694, OGFOD1, NUDT21, NUP93, NUP93-DT, HERPUD1, RSPRY1, PSME3IP1, ARL2BP, CCDC102A, KATNB1, NDRG4, CNOT1, MATCAP1, TSNAXIP1, RANBP10, PSKH1, ENSG00000289991,
DPEP2, ENSG00000289618, PLA2G15, CYB5B, AARS1, DDX19B, DHX38, TXNL4B, ZFHX3-AS1, LINC01572, RFWD3, TMPOP2, WDR59, TMEM170A, ENSG00000261717, ENSG00000291051, MON1B, ENSG00000278862, LOC112268165, LINC01229, MAFTRR, GCSH, ENSG00000260643, ENSG00000284512, MLYCD,
ADAD2, MEAK7, COTL1, C16orf95, C16orf95-DT, ZCCHC14, ZCCHC14-DT, MVD, SNAI3-AS1, ANKRD11, ENSG00000197912, SPATA2L, FANCA, PRDM7, SLC43A2, PRPF8, AC130343.2, WDR81, MIR22HG, RPA1, SMYD4, MNT, CAMKK1, ARRB2, SPAG7,
AC004771.4, NUP88, RPAIN, DERL2, MIS12, PIMREG, DLG4, TMEM256, ENSG00000262481, EIF4A1, ENSG00000264772, FXR2, ENSG00000288748, ENSG00000288929, PER1, BORCS6, AURKB, SLC25A35, MYH10, ELAC2, HS3ST3B1, SNHG29, ENSG00000277108, MPRIP, AC104024.4,
COPS3, ENSG00000290056, DRC3, TOM1L2, GID4, ATPAF2, MIEF2, SHMT1, PRPSAP2, ENSG00000289213, B9D1, MAPK7, ENSG00000233098, CCDC144NL, ENSG00000289453, MAP2K3, UBBP4, AC129926.2, TMEM97, PIGS, RPL23A, SNORD42B, FAM222B, MIR451B, MIR451A,
CPD, RHOT1, LNCMB1, CCT6B, ZNF830, SLFN5, AC022916.1, ENSG00000289211, ENSG00000267321, TAF15, AC015849.2, ZNHIT3, GGNBP2, MIR4726, PSMB3, ENSG00000280177, FBXL20, AC005288.1, MED24, CDC6, TOP2A, EIF1, JUP, ACLY, RAB5C,
ENSG00000267261, ENSG00000267658, STAT3, NAGLU, ENSG00000266929, MLX, PSMC3IP, AC067852.5, PLEKHH3, BRCA1, NBR1, ENSG00000267002, ETV4, MPP2, ATXN7L3, RUNDC3A, GRN, FZD2, KIF18B, ENSG00000267334, NMT1, DCAKD, ACBD4, HEXIM1, AC142472.1,
HEXIM2, ENSG00000224505, MAP3K14, LINC02210, LINC02210-CRHR1, KANSL1, ENSG00000262879, KPNB1, KPNB1-DT, SP2, ENSG00000264920, PNPO, ENSG00000234494, ENSG00000263798, CDK5RAP3, NFE2L1, NFE2L1-DT, SNX11, HOXB2, HOXB-AS1, HOXB7, ATP5MC1, PHB1, SLC35B1, AC015795.1,
FAM117A, KAT7, PDK2, CACNA1G, TOB1, TOB1-AS1, AC003950.1, MTMR4, ENSG00000289147, PRR11, SKA2, YPEL2, USP32, PPM1D, BCAS3, BRIP1, MED13, ENSG00000289293, DCAF7, ENSG00000288894, MAP3K3, SNORD104, SNHG25, SNORA50C, ENSG00000281311,
LOC124904047, KPNA2, WIPI1, PRKAR1A, NAT9, SLC38A12, FDXR, ATP5PD, KCTD2, JPT1, SUMO2, SLC25A19, GRB2, ENSG00000265342, TMEM94, RECQL5, SAP30BP, H3-3B, WBP2, FOXJ1, RNF157-AS1, RNF157, UBALD2, PRCD, LOC105274304,
JMJD6, METTL23, TNRC6C, TK1, AFMID, CBX8, AC127496.5, BAIAP2, BAIAP2-DT, CEP131, TEPSIN, NDUFAF8, SLC38A10, RENO1, BAHCC1, ENSG00000278200, ENSG00000289140, HGS, ARL16, P4HB, PYCR1, LRRC45, CENPX, DCXR, DCXR-DT,
FASN, AC132872.1, LINC01970, NARF, NARF-AS2, FOXK2, RAB40B, ENSG00000289945, QTGAL, AC006238.1, CEP192, ENSG00000266969, ZNF519, SLC35D4, RIOK3, ZNF397, KATNAL2, SMAD2, LIPG, ME2, MEX3C, NARS1, RELCH, PIGN, VPS4B,
CYB5A, ADNP2, POLRMT, FGF22, PTBP1, GPX4, STK11, MIDN, ENSG00000288704, FAM174C, APC2, REEP6, PCSK4, PLK5, AC027307.1, TCF3, MKNK2, AP3D1, OAZ1, ENSG00000273734, GADD45B, SLC39A3, ENSG00000267001, ZNF555, ZNF556,
ZNF57, ZNF77, ENSG00000288906, TLE6, GNA11, MFSD12, AC005786.2, HMG20B, CACTIN, ENSG00000267148, DAPK3, PIAS4, ZBTB7A, CREB3L3, YJU2, ENSG00000280247, MPND, CHAF1A, HDGFL2, AC011498.1, PLIN5, TIPE1, FEM1A, AC005523.1, PLIN3,
UHRF1, KDM4B, RFX2, MLLT1, ALKBH7, KHSRP, ENSG00000269546, TRIP10, GPR108, MIR6791, XAB2, PET100, ENSG00000268400, TIMM44, AC010336.8, ELAVL1, ENSG00000289255, KANK3, RAB11B, MIR4999, RAB11B-AS1, MARCHF2, ZNF559, ZNF559-ZNF177, PIN1,
PIN1-DT, MRPL4, ICAM4-AS1, TYK2, MIR1238, CDKN2D, DNM2, MIR638, TMED1, C19orf38, LDLR, SPC24, RAB3D, TMEM205, CCDC159, SWSAP1, AC024575.1, PRKCSH, ODAD3, ECSIT, ZNF627, ZNF833P, ENSG00000289985, ZNF823, ZNF441,
ZNF491, AC008543.5, ZNF440, ZNF700, ENSG00000267179, ZNF433, ZNF433-AS1, ZNF844, ENSG00000214189, ENSG00000290812, ZNF20, ZNF136, ZNF44, ZNF563, ZNF442, ZNF443, ENSG00000268870, ZNF709, ENSG00000269755, ENSG00000196826, ZNF564, ZNF791, ZNF490, TNPO2, GET3,
GCDH, CALR, YJU2B, ZSWIM4, DCAF15, RFX1, AC022098.4, PRKACA, ASF1B, ADGRL1-AS1, AC011509.1, DDX39A, GIPC1, DNAJB1, TECR, MIR639, HACL2, AKAP8, AC005785.1, AKAP8L, CYP4F2, OR1AB1P, RAB8A, FAM32A, C19orf44,
CALR3, SLC35E1, LOC105372295, TMEM38A, SMIM7, ENSG00000268790, BABAM1, ENSG00000269307, ABHD8, MRPL34, DDA1, GTPBP3, MVB12A, AC010319.3, SLC27A1, FCHO1, RPL18A, ENSG00000273654, MPV17L2, RAB3A, AC005759.1, LSM4, FKBP8, COPE, DDX49

Transcription factor: NFYA (nuclear transcription factor Y subunit alpha)
